deoxynucleotide transmembrane transporter activity
Mus musculus, Gene Ontology annotations

Catalyzes transport of all four deoxy (d) NDPs, and, less efficiently, the corresponding dNTPs, in exchange for dNDPs, ADP, or ATP.

Identifier: GO:0030233
Parent terms: is a nucleotide transmembrane transporter activity
Aspect: molecular function
Evidence codes: ISS sequence or structural similarity

Shown not to apply (1):
- Slc25a19 (solute carrier family 25 (mitochondrial thiamine pyrophosphate carrier), member 19): enables, ISS
